PMC7335829-bsr-40-bsr20193468.nxml--Up-regulated Genes
Homo sapiens, Enrichr library Rummagene signatures

Study: PMC7335829
Set type: gene sets mined from supplementary tables of open-access papers
Resource: https://rummagene.com/

Labelled up (60):
TIMP1, ASPM, TPX2, CDC20, COL1A1, COL1A2, CEACAM5, COL11A1, F2RL1, CEACAM1, SHMT2, EPCAM, IGFBP3, NEK2, PRC1, PSG8, PSG1, CENPF, PDIA4, BIRC5, COL3A1, NQO1, KRT19, ECT2, GAPDH,
MUC4, PLOD2, MCM4, SULF1, CEACAM7, AURKA, UBE2C, COL5A2, COL10A1, PSG7, MELK, COMP, PSG6, NME1, TOP2A, TYMS, CEACAM6, PSG9, PSG3, PCLAF, NUSAP1, PAICS, SLC2A1, SPP1, CCNB2,
CDH1, PSG4, TFAP2A, THBS2, KRT8, ELF3, FEN1, TRIP13, LCN2, MMP9
